microRNA set: TMEM215
Species: Homo sapiens
Database: miEAA, miRTarBase mature

microRNAs (4):
- hsa-miR-203b-3p
- hsa-miR-4635
- hsa-miR-5580-3p
- hsa-miR-7158-3p
